Organism: Rattus norvegicus
Source: Gene Ontology annotations
Aspect: biological process
Evidence codes: IEA electronic annotation; IEP expression pattern; ISO sequence orthology; ISS sequence or structural similarity

Genes annotated directly (4):
- Atp6ap1 (ATPase H+ transporting accessory protein 1): involved in, ISS; ISO
- Atp6v1g1 (ATPase H+ transporting V1 subunit G1): involved in, IEA; ISO
- Lcn2 (lipocalin 2): involved in, IEP PMID:24916903
- Vma12 (vacuolar ATPase assembly factor VMA12): involved in, ISS; IEA; ISO

Genes annotated directly: involved in, ISO (4):
Atp6v0a2, Atp6v0d1, Atp6v1a, Vma22

Further genes annotated to more specific terms (12):
Atg7, Cav1, Dnmt3b, Egr1, Fas, Foxo1, Gad1, Nox1, Pparg, Runx2, Txn1, Txnrd1

GO term: cellular response to increased oxygen levels
Any process that results in a change in state or activity of a cell (in terms of movement, secretion, enzyme production, gene expression, etc.) as a result of a stimulus reflecting an increase in the level of oxygen.
Identifier: GO:0036295
Synonyms: cellular response to raised oxygen levels
Parent terms: is a response to increased oxygen levels; is a cellular response to oxygen levels
Child terms with annotated genes: cellular response to hyperoxia (12)
